microRNA set: phosphorylation-dependent protein binding (GO:0140031)
Species: Mus musculus
Database: miEAA, GO Annotations indirect mature

microRNAs (32):
- mmu-miR-1195
- mmu-miR-124-3p
- mmu-miR-149-5p
- mmu-miR-15a-5p
- mmu-miR-181a-5p
- mmu-miR-185-5p
- mmu-miR-223-3p
- mmu-miR-24-3p
- mmu-miR-26a-5p
- mmu-miR-297a-5p
- mmu-miR-3089-5p
- mmu-miR-3106-5p
- mmu-miR-324-3p
- mmu-miR-335-3p
- mmu-miR-340-5p
- mmu-miR-342-3p
- mmu-miR-3473a
- mmu-miR-34b-5p
- mmu-miR-362-5p
- mmu-miR-3968
- mmu-miR-425-5p
- mmu-miR-466d-5p
- mmu-miR-466i-5p
- mmu-miR-466k
- mmu-miR-466l-5p
- mmu-miR-5100
- mmu-miR-541-5p
- mmu-miR-713
- mmu-miR-741-3p
- mmu-miR-758-3p
- mmu-miR-882
- mmu-miR-9-5p
